# Lewy body corona

Organism: Mus musculus
Source: Gene Ontology annotations
Aspect: cellular component
Evidence codes: IEA electronic annotation; ISO sequence orthology

The periphery of a Lewy body. In Parkinson's disease, it contains spherical accumulations of filaments arranged in a loose, radiating array.

Genes annotated directly (1):
- Fbxo7 (F-box protein 7): located in, IEA; ISO

Identifier: GO:1990038
Parent terms: is a cellular anatomical structure; part of Lewy body
